Organism: Homo sapiens
Source: miEAA, GO Annotations indirect mature

microRNAs (58):
hsa-miR-1238-3p hsa-miR-1273h-3p hsa-miR-137-3p hsa-miR-140-3p hsa-miR-143-3p hsa-miR-1468-3p hsa-miR-150-5p hsa-miR-155-5p hsa-miR-181a-5p hsa-miR-192-5p hsa-miR-203a-3p hsa-miR-2116-3p hsa-miR-221-3p hsa-miR-2467-3p hsa-miR-25-3p hsa-miR-26b-5p hsa-miR-28-3p hsa-miR-30c-5p hsa-miR-32-5p hsa-miR-33a-5p hsa-miR-361-3p hsa-miR-3613-3p hsa-miR-363-3p hsa-miR-367-3p hsa-miR-3678-3p
hsa-miR-3929 hsa-miR-3940-5p hsa-miR-4282 hsa-miR-4286 hsa-miR-4301 hsa-miR-4326 hsa-miR-4478 hsa-miR-4507 hsa-miR-4668-5p hsa-miR-4699-3p hsa-miR-4713-5p hsa-miR-4756-3p hsa-miR-4770 hsa-miR-485-3p hsa-miR-502-5p hsa-miR-532-3p hsa-miR-548aj-5p hsa-miR-548aw hsa-miR-548e-5p hsa-miR-548f-5p hsa-miR-548g-5p hsa-miR-548x-5p hsa-miR-552-5p hsa-miR-6088 hsa-miR-629-5p
hsa-miR-645 hsa-miR-6777-3p hsa-miR-6835-3p hsa-miR-6839-3p hsa-miR-6845-3p hsa-miR-7-5p hsa-miR-92a-3p hsa-miR-92b-3p

microRNA set: CCAAT-binding factor complex (GO:0016602)
